Organism: Schizosaccharomyces pombe
Source: Gene Ontology annotations
Aspect: molecular function
Evidence codes: IBA biological aspect of ancestor; IDA direct assay; IEA electronic annotation

Genes annotated directly (1):
- pfk1: enables, IDA (part of canonical glycolysis) PMID:11015725; IEA; IBA

Complexes and other annotated entities (1):
- 6-phosphofructokinase complex: enables, IDA PMID:11015725

GO term: 6-phosphofructokinase activity
Catalysis of the reaction: ATP + D-fructose-6-phosphate = ADP + D-fructose 1,6-bisphosphate.
Identifier: GO:0003872
Synonyms: 6-phosphofructokinase reduction
Parent terms: is a phosphofructokinase activity
